# zinc ion binding

Organism: Sus scrofa
Source: Gene Ontology annotations
Aspect: molecular function
Evidence codes: IBA biological aspect of ancestor; IDA direct assay; IEA electronic annotation; ISS sequence or structural similarity

Binding to a zinc ion (Zn).

Genes annotated directly (3):
- RIGI (RNA sensor RIG-I): enables, IBA; IEA; ISS
- RPS29 (ribosomal protein S29): enables, IEA; ISS; IBA
- S100A12 (S100 calcium binding protein A12): enables, IDA PMID:7961855

Genes annotated directly: enables, IEA (657):
A0A287A3I4 A0A287AEF4 A0A287B214 A0A287B822 A0A287B846 A0A287BNZ4 A0A4X1USS0 A0A5G2QDL5 A0A5G2QG31 A0A5G2QHU7 A0A5G2QLC1 A0A5G2QRX7 A0A5G2QVZ7 A0A5G2QYW9 A0A5G2QZ57 A0A5G2R0J5 A0A5G2R239 A0A5G2R376 A0A5G2RA26 A0A5G2RAY6 A0A8D1IP51 A0A8W4F9H1 A0A8W4FA32 A0A8W4FDJ7 A0A8W4FDU5
A0A8W4FE12 A0A8W4FF37 A0A8W4FLM5 AARS1 AARS2 ACE ACMSD ADA ADAMTS1 ADAMTS15 ADAMTS2 ADAMTS20 ADAMTS4 ADAMTS5 ADAMTS8 ADAMTS9 ADAT2 AEBP1 AFG3L2 AGBL1 AGBL2 AGBL3 AGBL5 AGTPBP1 AICDA
AIRE ALAD ALKBH8 ANAPC11 ANKIB1 ANPEP APEX2 APIP APOBEC1 AR ARIH1 ARIH2 ARK2C ASTL ATXN7L3 BBOX1 BHMT BIRC2 BLM BLVRA BMP1 BRAP BRCA1 BSPRY CA1
CA10 CA11 CA12 CA13 CA14 CA2 CA3 CA4 CA5A CA6 CA7 CA8 CA9 CAD CD4 CDA CDADC1 CDO1 CHURC1 CIZ1 CNBP COQ4 CPA1 CPA2 CPA6
CPB1 CPB2 CPD CPE CPM CPN1 CPO CPSF4 CPXM1 CPXM2 CPZ CRBN CREBBP CRYZ CUL9 CXXC1 CXXC4 CXXC5 CYLD D2HGDH DBF4 DBF4B DCTD DHH DMD
DNAJC21 DNLZ DNMT1 DNPEP DPP3 DRP2 DTNA DTNB DTX1 DTX2 DTX4 DUSP12 DYTN EARS2 ECE1 EGR1 EHMT1 EHMT2 ENPEP ENPP3 ENPP5 ENPP7 EP300 ERAP1 ERAP2
ERI2 ESCO1 ESR1 ESR2 ESRRA ESRRB ESRRG F1STP5 F8S326 FBXL19 FBXO11 FBXO30 FBXO40 FNTB GALT GATA1 GATA2 GATA3 GATA4 GATA5 GATA6 GATAD1 GATAD2B GCH1 GCM1
GLO1 GLRA1 GTF2B GTF2H2C HDAC6 HERC2 HHIP HIF1AN HLTF HNF4A HNF4G I3L8Y1 I3LAM0 IGHMBP2 IKZF5 ISCU ITPR3 KAT7 KCMF1 KDM1B KDM2A KDM2B KDM4A KDM4B KDM4C
KDM5A KDM5B KDM7A KMT2A KMT2B L3MBTL1 L3MBTL2 L3MBTL3 LACTB2 LANCL1 LHX1 LHX3 LHX4 LHX5 LIG3 LIN28A LIN28B LMCD1 LNPEP LOC100154127 LOC100513961 LOC100514009 LOC100622424 LOC100737304 LOC110256649
LOC110258323 LOC733579 LTA4H LTN1 LVRN MAP3K1 MARCHF1 MARCHF10 MARCHF11 MARCHF2 MARCHF3 MARCHF4 MARCHF6 MARCHF7 MARCHF8 MARCHF9 MATR3 MBD1 MBTD1 MCPH1 MDM2 MEP1A MEP1B MIB1 MIB2
MID1 MID2 MIS18A MMP1 MMP11 MMP12 MMP13 MMP14 MMP15 MMP16 MMP17 MMP19 MMP2 MMP20 MMP23 MMP24 MMP25 MMP27 MMP28 MMP3 MMP7 MMP8 MMP9 MNAT1 MORC1
MORC2 MORC3 MORC4 MPI MSRB1 MSRB2 MSRB3 MTR MYT1 MYT1L NAALAD2 NAALADL1 NANOS1 NANOS2 NANOS3 NAPEPLD NBR1 NEIL1 NEIL2 NEIL3 NFX1 NFXL1 NOAZFP NPEPPS NR1D1
NR1D2 NR1H2 NR1H3 NR1H4 NR1I2 NR1I3 NR2C1 NR2C2 NR2E1 NR2E3 NR2F1 NR2F2 NR2F6 NR3C1 NR3C2 NR4A1 NR4A2 NR4A3 NR5A1 NR5A2 NR6A1 NSD1 NSMCE2 NT5E OIP5
OTUD7A OTUD7B PAM PARP1 PDXK PDZRN3 PEG10 PEX10 PEX12 PEX2 PGLYRP1 PGLYRP2 PGLYRP3 PGLYRP4 PGR PHC1 PHC2 PHC3 PHF2 PHF5A PHF8 PIAS1 PIAS2 PIAS3 PIAS4
PLA2G15 PLSCR1 PML POLE POLR1A POLR1H POLR2I POLR2K POLR3A POLR3B POLR3K PPARA PPARD PPARG PRICKLE1 PRICKLE2 PRICKLE3 PRICKLE4 PRIM1 PRKCA PRKCB PRKCG PRKN PRM2 PTER
PTPN1 PYGM RABGEF1 RABGGTA RABIF RAG2 RARA RARB RARG RASGRP1 RBBP6 RBM20 RBM4 RBM4B RBX1 RC3H1 RCHY1 RECQL4 RGS22 RNF125 RNF139 RNF14 RNF144A RNF144B RNF145
RNF146 RNF151 RNF167 RNF19A RNF19B RNF207 RNF216 RNF217 RNF24 RNF31 RNF4 RNF8 RNPEP RNPEPL1 RORA RORB RORC RTL4 RTN4IP1 RXRA RXRB RXRG S100A5 S100A6 S100B
SAMHD1 SAP30L SCAPER SEC23A SEC23B SETDB1 SETDB2 SF3A2 SF3A3 SHH SIAH1 SIAH2 SIRT2 SIRT3 SIRT4 SIRT5 SKI SLC39A4 SLU7 SMPD1 SMPDL3A SMPDL3B SNCA SNRPC SOBP
SORD SPG7 SQSTM1 SREK1IP1 SRSF7 ST18 SUPT4H1 SUV39H1 SUV39H2 TAB2 TAB3 TADA2A TADA2B TARS1 TCEA1 TCEA2 TCEA3 TET1 TET3 THAP1 THAP11 THRA THRB TIMP1 TK1
TLL1 TLL2 TNFAIP3 TNKS TOP3A TRAF1 TRAF2 TRAF3 TRAF4 TRAF5 TRAF6 TRAF7 TRHDE TRIM10 TRIM11 TRIM13 TRIM14 TRIM15 TRIM16 TRIM17 TRIM2 TRIM21 TRIM23 TRIM24 TRIM26
TRIM27 TRIM28 TRIM29 TRIM3 TRIM31 TRIM32 TRIM33 TRIM34 TRIM35 TRIM36 TRIM37 TRIM38 TRIM39 TRIM4 TRIM40 TRIM41 TRIM42 TRIM44 TRIM45 TRIM46 TRIM47 TRIM50 TRIM52 TRIM54 TRIM55
TRIM56 TRIM58 TRIM59 TRIM6 TRIM62 TRIM63 TRIM65 TRIM66 TRIM67 TRIM68 TRIM7 TRIM71 TRIM72 TRIM9 TRIP4 TRPS1 TTF2 TUT1 TUT4 TUT7 UBR1 UBR2 UBR3 UBR4 UBR5
UBR7 UHRF1 UPF1 USP13 USP16 USP20 USP22 USP3 USP33 USP39 USP44 USP45 USP49 USP5 USP51 UTRN VAT1 VAT1L VDR WBP4 XAF1 YPEL1 YPEL2 YPEL3 YPEL4
YPEL5 ZACN ZBTB48 ZC3HC1 ZCCHC10 ZCCHC13 ZCCHC14 ZCCHC17 ZCCHC2 ZCCHC24 ZCCHC3 ZCCHC4 ZCCHC7 ZCCHC8 ZCCHC9 ZCRB1 ZCWPW1 ZCWPW2 ZDHHC20 ZFAND1 ZFAND2A ZFAND2B ZFAND3 ZFAND4 ZFAND5
ZFAND6 ZFHX2 ZFHX3 ZFHX4 ZFPL1 ZFR ZFR2 ZFTRAF1 ZGLP1 ZGRF1 ZMAT1 ZMAT2 ZMAT3 ZMAT4 ZMAT5 ZMIZ1 ZMIZ2 ZMPSTE24 ZMYM1 ZMYM2 ZMYM3 ZMYM4 ZMYM5 ZMYM6 ZMYND11
ZMYND8 ZNF276 ZNF318 ZNF346 ZNF385A ZNF385B ZNF385D ZNF512 ZNF512B ZNF593 ZNF622 ZNF638 ZNF711 ZNF830 ZNFX1 ZNHIT1 ZNHIT2 ZNHIT3 ZNHIT6 ZPR1 ZRANB3 ZSWIM1 ZSWIM2 ZSWIM3 ZSWIM4
ZSWIM5 ZSWIM6 ZSWIM7 ZSWIM8 ZSWIM9 ZZEF1 ZZZ3

Genes annotated directly: enables, IEA; IBA (15):
SEC24B POLR2L A0A8W4F7D1 A0A8W4F774 ADH5 ADH1C LOC100512795 GDA SEC24A CHORDC1 A0A287APX3 SEC24D A0A8W4FIH6 ADH4 SEC24C

Genes annotated directly: enables, IBA; IEA (8):
- LOC100156985 (DNA-directed RNA polymerases I, II, and III subunit RPABC5 pseudogene)
- ITGB1BP2 (integrin subunit beta 1 binding protein 2)
- HRG (histidine rich glycoprotein)
- DHX58 (DExH-box helicase 58)
- IFIH1 (interferon induced with helicase C domain 1)
- CZIB (CXXC motif containing zinc binding protein)
- QPCT (glutaminyl-peptide cyclotransferase)
- ENPP2 (ectonucleotide pyrophosphatase/phosphodiesterase 2)

Genes annotated directly: enables, IEA; ISS (7):
- ADA2 (adenosine deaminase 2)
- DPEP1 (dipeptidase 1)
- RAG1 (recombination activating 1)
- RGN (regucalcin)
- SOD1 (superoxide dismutase 1)
- TES (testin LIM domain protein)
- WT1 (WT1 transcription factor)

Genes annotated directly: enables, IBA (4):
A0A5G2QYT7, CDIP1, TMEM163, ZNG1

Genes annotated directly: enables, ISS (9):
- BIRC5 (baculoviral IAP repeat containing 5)
- MT-2B (metallothionein-2A)
- MT1A (metallothionein 1A)
- MT1C
- MT1D (metallothionein-1E)
- MT1E (metallothionein-1E-like)
- MT1F
- MT2B
- MT3 (metallothionein 3)

Identifier: GO:0008270
Synonyms: zinc binding; Zn binding
Parent terms: is a transition metal ion binding
